# hsa-miR-615-3p

Organism: Homo sapiens
Source: Enrichr library TargetScan microRNA 2017
Set type: predicted targets of a microRNA
Resource: http://www.targetscan.org/

Genes (531):
PRKCE, VIPR1, FAM135B, TNFRSF11A, ELFN2, CYP2W1, SNN, CDH6, LRRN2, N4BP1, NUBP2, ZBTB32, PACSIN1, KIAA0930, PHOSPHO1, DUSP16, LRRC4B, KCNJ5-AS1, CERS2, NUCB1, CAPN5, BCL7A, CAPN1, DAB2IP, SNX20,
RGS6, SOCS4, IRX2-DT, CES3, HELZ2, ZNF362, ZNF653, PELI3, ZMIZ2, GNAI2, EFNA5, CMTM4, RASSF7, GATAD2A, MMAB, ING5, SRSF2, CALHM1, SESN2, SHANK3, ZNF566, ADM2, HTR2A, ZC4H2, OLFM2,
FLT4, CNN1, KCTD12, CDH23, COX15, ZBP1, SLC2A6, ADGRG1, CPE, NSD2, GMEB2, MOCS1, XRCC3, WSCD1, LINC02872, TUFM, PTPRS, AP5Z1, DPF1, SCD, SEMA3G, THAP3, GLI4, FAM53B, DIRAS1,
PLXNA1, SMG5, KCNK15, SPATA8, SLC25A25, TMEM132D, OLIG2, SLC17A9, MAP1LC3A, PHYH, CPPED1, GNG7, C1orf159, HSPB7, ST3GAL1, SERPINE1, MOB3A, KIF5C, NSL1, IQSEC3, KLF13, RHBDL1, JOSD1, RTN4RL1, PTTG1IP,
ZNF205, LRPAP1, DGAT1, KRTAP5-11, CEBPA, ZCCHC14, CAMKK1, C19orf12, RAX, HS6ST1, AP1G1, VGLL4, LYSMD4, RGS12, LONRF2, BAHCC1, PTPN7, PRMT2, ZZEF1, NRGN, THEM6, ST14, CEP104, KLRG1, RAB31,
NFIA, RAPGEFL1, PKDCC, AQP1, MXD3, STUM, CDHR1, KDM4B, RNF126, ARHGEF9, MAST4, SPN, MED16, SLC32A1, NANOS3, NPTX1, ATP9A, ASB13, UNC5A, FOXE1, APOB, CACNA1I, RBM28, DENND11, MLC1,
SOX11, LPIN2, GALNT6, JRK, PHF21B, ABCD1, CD300E, ZNF512B, RHOD, TOMM7, RALBP1, RASA4, ABHD12, C10orf67, HOXB4, SIX6, VGLL3, PRRT2, RANBP10, TRIM7, SEMA4B, PGAM5, SHF, DNAJC5, STIMATE,
KIAA1671, CMTM3, PTPN18, RCSD1, EDA, CTNNBIP1, KCNAB2, CELF2, IBA57, TDRD10, SUPT16H, ANGPT4, CRTC3, PDRG1, CFAP61, SH3PXD2B, PLCXD1, CCDC33, PSD4, SMIM20, BARX1, UNC13A, TFF3, SECTM1, MBD3,
LTBP2, GATA3, CELSR2, RASGEF1A, CLN8, MMP25, DLX2, ONECUT2, EYA2, LRRC73, TM9SF4, LMX1B, SLC39A13, MUSTN1, ITSN1, CRB3, KATNIP, STIMATE-MUSTN1, TTC24, GIMAP1, TRAF3, SPNS1, PSMD11, HES2, REEP2,
TREML2, ZNF626, MELTF, RXRA, PRSS22, ZNF605, NUTM2G, ADGRL1, ANKS3, POLR3B, BAG5, CFLAR, SGTA, GSE1, EXOC3, CLXN, SHANK2, ACVRL1, IQCE, CLSPN, ENSA, MAP4K4, PRDM15, SYT15, SH2B1,
CHD5, CCDC191, HSF1, PRRC1, MLH3, PODXL, FAIM2, HOXC11, ZDHHC7, ADAMTS6, PHACTR1, BARHL1, SLC17A2, PLA2G15, CRACR2B, CDH4, CLIP2, RTL5, PLEKHG5, PDLIM2, PRKCG, NKD1, INPP5D, SPIN1, PRIMA1,
FAM219A, SPECC1L, TOX4, ZNF473, SLC67A2, DIPK1B, PPM1F, SLC7A1, TMUB1, ARHGAP44, ARB2A, FGF3, NOL12, RBPMS2, RFLNB, ARK2C, GRIA1, DBX2, FADS1, UCK2, CYB5D2, ZXDC, FLCN, MROH6, NSD1,
PDZK1IP1, EVI5L, MEF2A, LHX3, MRPL12, SNPH, NCLN, FNBP1, SZRD1, SHISAL1, LASP1, COG5, DCAF11, PLD6, SULT4A1, RUFY3, MSRB2, POLR2F, GPRIN1, USP44, CYP20A1, B3GALT5, ATRN, ISOC2, RASSF5,
METTL21A, GPX4, CBX6, TAPT1, CACNA1E, PLXNB1, PGM2L1, KIF1A, MYLK2, ZNF467, KDM5C, ECHS1, ZFAND2A, CTIF, AGO4, TRIM66, NUP62, RASL12, TMEM213, SYNGR1, NTRK2, ZBTB46, SPRN, SNX29, CYTH3,
B4GALT1, HIPK2, E2F4, INO80, TSPAN9, MAD1L1, VSTM2L, CRHR2, TRIM31, LHX9, GRIA4, MAPK7, APOBEC3D, LLGL1, C16orf90, CHRDL1, HEPN1, HOXC6, BTBD9, STX16, GTF2F1, FLT1, ZNF275, MYRF, FZR1,
SLC37A2, MAPT, RARA, PRKCB, MAP2K7, LMBR1L, SHISA6, NMUR1, PGR, SUMO3, AGRN, MLLT1, LRRC14, PTK6, RAB3IL1, LZTR1, B3GALT6, MUC20, SLC7A2, FBXO38, NDRG4, TBC1D2B, CAMK2N2, ARHGEF37, FBXL18,
DNM2, FBXL2, VNN1, FOXI2, KCNJ11, SP8, ZC3H8, TAPBP, CRIM1, GATD1, DUSP9, C14orf180, EMID1, AZIN1, CALU, GRAPL, UBP1, KLHL42, AKT2, FCHSD2, CRB2, MAPK8IP1, C11orf96, GRM1, LARP4B,
SLC9D1, FRAT1, KLC1, ZFTA, GP5, RARG, IRGQ, FCMR, BAHD1, NTSR1, SAPCD2, CIT, SZT2, SIGLEC7, TSPAN33, LCOR, PITPNM2, IGF2, PTPRF, GDPD2, USP7, FBXL16, NOL3, IL17D, GPR107,
NFIX, BACE1, SLC12A7, MSRB1, SNX8, GATA2, PPARA, LZTS2, LINC02875, AJAP1, ZCCHC24, TRIM8, OTP, ZNF696, GIPC3, KLF16, TIMM13, ABLIM2, MAF, COL23A1, NDOR1, CCND1, BPIFB4, CBARP, CDC34,
EHD1, BCAN, ASCL1, MTHFSD, TMEM127, VPS53, ANAPC2, STK32C, C17orf107, DTX1, ANO10, MICALL2, LAMC2, RABL6, HCRTR1, MMEL1, SMDT1, SUPT7L, COL18A1, DIP2B, RNF185, DENND1C, NXPH3, PAX3, BRSK2,
DRG2, EHMT1, RALGPS1, SLC25A47, MAP7D2, NAA60, EMILIN1, GLIS2, PVR, CELSR3, UBR7, PRRT1, POLR2D, BAG1, RER1, JMJD4, GNAO1, CUX1, ANKRD33B, WFDC5, ATXN2L, ID1, INKA2, SLC8A2, FBXW2,
IFT81, SERPINF2, NELFCD, RPTOR, REV1, BICRAL
